# purine deoxyribonucleosides salvage

Organism: Homo sapiens
Source: Biocyc, Enrichment Map gene sets

Genes (11):
- AK5 (adenylate kinase 5)
- DCK (deoxycytidine kinase)
- DGUOK (deoxyguanosine kinase)
- GUK1 (guanylate kinase 1)
- NME1 (NME/NM23 nucleoside diphosphate kinase 1)
- NME2 (NME/NM23 nucleoside diphosphate kinase 2)
- NME3 (NME/NM23 nucleoside diphosphate kinase 3)
- NME4 (NME/NM23 nucleoside diphosphate kinase 4)
- NME5 (NME/NM23 family member 5)
- NME6 (NME/NM23 nucleoside diphosphate kinase 6)
- NME7 (NME/NM23 family member 7)

Identifier: PWY-7224
